Condylostoma magnum: curated Gene Ontology annotations
Source: UniProt-GOA
Evidence codes: ISS sequence or structural similarity

phosphoglycerate kinase activity (molecular function, GO:0004618)
- PGK (Phosphoglycerate kinase): enables, ISS
